Organism: Homo sapiens
Source: DisGeNET, all sources
Class: Disease or Syndrome

Score 0.3 or more (5):
- HLA-DRB1 (major histocompatibility complex, class II, DR beta 1)
- CCN2 (cellular communication network factor 2)
- IRF5 (interferon regulatory factor 5)
- CAV1 (caveolin 1)
- CCR6 (C-C motif chemokine receptor 6)

Score 0.1 to 0.3 (1):
- VAC14 (VAC14 component of PIKFYVE complex)

Score below 0.1, mostly text-mined (50):
FN1, IL13, MIF, TGFB1, BANK1, RBM45, PSS, CAT, CCR7, COL1A1, CRP, CTLA4, EGFR, EIF2B1, FBN1, GYPA, HEXA, HLA-DMA, HLA-DQA1, HLA-DQB1, IFI16, IFNG, IL1A, IL1B, IL6,
IL10, CXCL10, CD180, MPO, PECAM1, PGF, POMC, PRTN3, PTEN, RARRES2, CCL4, STAT4, TOP1, EIF2B4, EIF2B2, EIF2S2, CD163, BTG3, WDHD1, SS18L1, ICOS, CYCS, CRLF2, TSLP, COL22A1

Disease: Diffuse Scleroderma
UMLS: C1258104
